Organism: Homo sapiens
Source: Harmonizome
Statements describing functions of genes distilled from biomedical publications

EFNA1, EFNA3, EPHA1, EPHA2, EPHA5 (ephrina)
MIR199B, MIR219A2 (mir2192)
MIR127, MIR376A1, MIR376A2, MIR376C, MIR652, PIK3R1 (mir376a)
SS18, SSX1, SSX2 (ss18ssx2)
ALOX15, ALOX5, CTNNB1, PAK1 (s663)
IL11, IL6, MBL2, MMP9, TNF (osteitis)
DLG4, MPDZ, SYNGAP1 (syngap)
TACSTD2, TFPI (m1s1)
APOL1, HBB, IDO1, IGFBP1, KMT2A (sleeping)
ATM, AVEN, CTSD, XPO1 (aven; apoptosis, caspase activation inhibitor.  (NCBI Entrez Gene Database, 57099))
CCNA2, CCNB1, CDK1, FHIT, MKI67 (cyclinb1)
GOSR1, RINT1, STX18, ZW10 (rint1; RAD50 interactor 1.  (NCBI Entrez Gene Database, 60561))
CHST3, COL1A1 (dislocations)
MIR125A, SMG1 (mirna125)
AMY1A, MTHFR, POLG2, SCN1A, STIM1 (precipitated)
MIR21, PDCD4 (mir21in)
FGFR2, KRAS, TBX2 (sutures)
CAV1, ROBO4 (bloodtumor)
GCH1, PAH, PTS (hyperphenylalaninemia; An increased concentration of L-phenylalanine in the blood. (Human Phenotype Ontology, HP_0004923))
FMR1, MECP2 (fraxa)
ASCL1, CDKN1C, LMO3, MYCN, NHLH2, SIRT1 (mash1)
MXI1, MYC (mycheg)
HLA-B, IFNL3, KIR3DL1 (telaprevir)
MAVS, TBK1 (e164e165)
HLA-DQB1, HLA-DRB1 (hemocyanin; Enables the directed movement of oxygen into, out of or within a cell, or between cells. (Gene Ontology, GO_0005344))
UGT1A10, UGT2B17 (nnal)
MIR127, MIR433 (mir433127)
LARS1, MPV17, SERAC1 (hepatopathy; Any disease or dysfunction of the liver and the intrahepatic bile ducts.. Pathological processes of the LIVER. (Experimental Factor Ontology, EFO_0001421))
CHTF18, CHTF8, DSCC1, PCNA, POLE (ctf18)
PPP1CC, PPP1R13B, PPP1R13L, TP53BP2 (t311d)

Collection: GeneRIF Biological Term Annotations
